Phenotype: egg laying imipramine resistant
Species: Caenorhabditis elegans
Database: WormBase phenotype annotations
Description: Animals are not induced to lay eggs in reponse to exogenous imipramine. In C. elegans, imipramine stimulates egg-laying.
Identifier: WBPhenotype:0001340
Parent terms: is a imipramine resistant; is a egg laying response to drug variant

Genes whose perturbation gives this phenotype (66):
- egl-1 (Programmed cell death activator egl-1): (allele) WBPaper00000635; (allele) WBPaper00001133
- egl-34: (allele) WBPaper00000635
- egl-6 (G-protein coupled receptors family 1 profile domain-containing protein): (allele) WBPaper00000635
- syd-2 (Liprin-alpha): (allele) WBPaper00003678
- egl-26 (Egg-laying defective protein 26): (allele) WBPaper00000635
- egl-2 (Potassium voltage-gated channel protein eag): (allele) WBPaper00002305
- egl-24: (allele) WBPaper00000635
- egl-9 (Hypoxia-inducible factor prolyl hydroxylase): (allele) WBPaper00000635
- paqr-2 (Adiponectin receptor protein): (allele) WBPaper00000635
- lin-29 (C2H2-type domain-containing protein;Zinc finger transcription factor lin-29): (allele) WBPaper00000635
- egl-23 (Potassium channel domain-containing protein): (allele) WBPaper00000635
- egl-49: (allele) WBPaper00001133
- srf-9: (allele) WBPaper00001576
- unc-86 (Transcription factor unc-86): (allele) WBPaper00000635; (allele) WBPaper00001133
- unc-70 (Spectrin beta chain): (allele) WB:WBVar00089994
- egl-4 (cGMP-dependent protein kinase;cGMP-dependent protein kinase egl-4): (allele) WBPaper00000635
- egl-28: (allele) WBPaper00000635
- egl-37: (allele) WBPaper00000635
- egl-45 (Eukaryotic translation initiation factor 3 subunit A): (allele) WBPaper00001133
- unc-93 (Putative potassium channel regulatory protein unc-93): (allele) WBPaper00002305
- egl-50: (allele) WBPaper00001133
- exp-3: (allele) WBPaper00002305
- egl-21 (Carboxypeptidase E): (allele) WBPaper00000635
- egl-13 (HMG box domain-containing protein;Transcription factor egl-13): (allele) WBPaper00000635
- egl-5 (Homeobox protein egl-5): (allele) WBPaper00000635; (allele) WBPaper00001133
- hlh-3 (Helix-loop-helix protein 3): (allele) WBPaper00031977
- egl-10 (Regulator of G-protein signaling egl-10): (allele) WBPaper00000635; (allele) WBPaper00001133
- her-1 (Protein her-1): (allele) WBPaper00000635
- let-60 (Ras protein let-60): (allele) WBPaper00001133
- egl-12: (allele) WBPaper00000635
- tra-2 (Sex-determining transformer protein 2): (allele) WBPaper00001133
- egl-36 (Potassium voltage-gated channel protein egl-36): (allele) WBPaper00000635
- egl-8 (1-phosphatidylinositol 4,5-bisphosphate phosphodiesterase;1-phosphatidylinositol 4,5-bisphosphate phosphodiesterase beta egl-8;Phosphoinositide phospholipase C): (allele) WBPaper00000635
- egl-46 (Transcription factor egl-46): (allele) WBPaper00001133
- sup-9 (Two pore potassium channel protein sup-9): (allele) WBPaper00002305
- unc-43 (Calcium/calmodulin-dependent protein kinase II association-domain domain-containing protein;Calcium/calmodulin-dependent protein kinase type II): (allele) WBPaper00002305
- egl-14: (allele) WBPaper00000635
- egl-15 (Myoblast growth factor receptor egl-15;receptor protein-tyrosine kinase): (allele) WBPaper00000635
- lin-7 (Protein lin-7 homolog): (allele) WBPaper00000635
- egl-47 (putative G-protein coupled receptor egl-47): (allele) WBPaper00001133
- egl-17 (uncharacterized protein): (allele) WBPaper00000635
- egl-20 (Protein Wnt): (allele) WBPaper00000635
- daf-4 (Cell surface receptor daf-4;Serine/threonine-protein kinase receptor;receptor protein serine/threonine kinase): (allele) WBPaper00000635
- srf-8: (allele) WBPaper00001576
- unc-58 (Potassium channel domain-containing protein;Uncoordinated protein 58): (allele) WBPaper00002305
- sup-10 (Putative potassium channel regulatory protein sup-10): (allele) WBPaper00002305
- C05D2.11 (ncRNA): (allele) WBPaper00000635
- egl-33: (allele) WBPaper00000635
- unc-54 (Myosin-4): (allele) WBPaper00000635
- unc-59 (Septin): (allele) WBPaper00000635
- srf-4: (allele) WBPaper00001576
- sdc-1 (C2H2-type domain-containing protein;Zinc finger protein sdc-1): (allele) WBPaper00000635
- egl-43 (Zinc finger protein egl-43): (allele) WBPaper00001133
- egl-31: (allele) WBPaper00000635
- egl-30 (Guanine nucleotide-binding protein subunit alpha): (allele) WBPaper00000635
- egl-11: (allele) WBPaper00000635
- egl-42: (allele) WBPaper00001133
- unc-85 (putative histone chaperone asf-1): (allele) WBPaper00000635
- exp-2 (BTB domain-containing protein): (allele) WBPaper00002305
- egl-44 (TEA domain-containing protein;Transcription enhancer factor-like protein egl-44): (allele) WBPaper00001133
- unc-103 (Cyclic nucleotide-binding domain-containing protein;Potassium voltage-gated channel unc-103): (allele) WBPaper00002305
- egl-38 (Paired box protein 5 homolog): (allele) WBPaper00000635
- sel-10 (F-box/WD repeat-containing protein sel-10): (allele) WBPaper00001133
- egl-27 (Egg-laying defective protein 27;GATA-type domain-containing protein): (allele) WBPaper00000635
- egl-32: (allele) WBPaper00000635
- unc-53 (Adapter protein unc-53;Calponin-homology (CH) domain-containing protein): (allele) WBPaper00000635
